Organism: Homo sapiens
Source: miEAA, miRWalk GO mature

microRNAs (27):
- hsa-miR-100-5p
- hsa-miR-29b-3p
- hsa-miR-16-5p
- hsa-miR-30c-5p
- hsa-miR-21-5p
- hsa-miR-376a-3p
- hsa-miR-331-3p
- hsa-miR-181b-5p
- hsa-miR-18a-3p
- hsa-miR-30a-5p
- hsa-miR-221-3p
- hsa-miR-93-5p
- hsa-miR-144-3p
- hsa-miR-99a-5p
- hsa-miR-99b-5p
- hsa-miR-29c-3p
- hsa-miR-744-5p
- hsa-miR-296-3p
- hsa-miR-133a-3p
- hsa-miR-126-3p
- hsa-miR-148b-3p
- hsa-miR-346
- hsa-miR-335-5p
- hsa-miR-10b-5p
- hsa-miR-17-5p
- hsa-miR-29a-3p
- hsa-let-7a-5p

microRNA set: GO0005942 phosphatidylinositol 3 kinase complex
